Organism: Homo sapiens
Source: Harmonizome dataset Reactome Pathways 2014
Set type: pathway

Genes (144):
- AAAS (aladin WD repeat nucleoporin)
- ALYREF (Aly/REF export factor)
- BCAS2 (BCAS2 pre-mRNA processing factor)
- CCAR1 (cell division cycle and apoptosis regulator 1)
- CD2BP2 (CD2 cytoplasmic tail binding protein 2)
- CDC40 (cell division cycle 40)
- CDC5L (cell division cycle 5 like)
- CLP1 (cleavage factor polyribonucleotide kinase subunit 1)
- CPSF1 (cleavage and polyadenylation specific factor 1)
- CPSF2 (cleavage and polyadenylation specific factor 2)
- CPSF3 (cleavage and polyadenylation specific factor 3)
- CPSF7 (cleavage and polyadenylation specific factor 7)
- CSTF1 (cleavage stimulation factor subunit 1)
- CSTF2 (cleavage stimulation factor subunit 2)
- CSTF3 (cleavage stimulation factor subunit 3)
- CTNNBL1 (catenin beta like 1)
- CWC15 (CWC15 spliceosome associated protein)
- DDX23 (DEAD-box helicase 23)
- DHX38 (DEAH-box helicase 38)
- DHX9 (DExH-box helicase 9)
- DNAJC8 (DnaJ heat shock protein family (Hsp40) member C8)
- EFTUD2 (elongation factor Tu GTP binding domain containing 2)
- EIF4E (eukaryotic translation initiation factor 4E)
- FUS (FUS DNA/RNA binding protein)
- GTF2F1 (general transcription factor IIF subunit 1)
- GTF2F2 (general transcription factor IIF subunit 2)
- HNRNPA0 (heterogeneous nuclear ribonucleoprotein A0)
- HNRNPA1 (heterogeneous nuclear ribonucleoprotein A1)
- HNRNPA2B1 (heterogeneous nuclear ribonucleoprotein A2/B1)
- HNRNPA3 (heterogeneous nuclear ribonucleoprotein A3)
- HNRNPC (heterogeneous nuclear ribonucleoprotein C)
- HNRNPD (heterogeneous nuclear ribonucleoprotein D)
- HNRNPF (heterogeneous nuclear ribonucleoprotein F)
- HNRNPH1 (heterogeneous nuclear ribonucleoprotein H1)
- HNRNPH2 (heterogeneous nuclear ribonucleoprotein H2)
- HNRNPK (heterogeneous nuclear ribonucleoprotein K)
- HNRNPL (heterogeneous nuclear ribonucleoprotein L)
- HNRNPM (heterogeneous nuclear ribonucleoprotein M)
- HNRNPR (heterogeneous nuclear ribonucleoprotein R)
- HNRNPU (heterogeneous nuclear ribonucleoprotein U)
- HNRNPUL1 (heterogeneous nuclear ribonucleoprotein U like 1)
- HSPA8 (heat shock protein family A (Hsp70) member 8)
- LSM2 (LSM2 homolog, U6 small nuclear RNA and mRNA degradation associated)
- MAGOH (mago homolog, exon junction complex subunit)
- METTL3 (methyltransferase 3, N6-adenosine-methyltransferase complex catalytic subunit)
- NCBP1 (nuclear cap binding protein subunit 1)
- NCBP2 (nuclear cap binding protein subunit 2)
- NUDT21 (nudix hydrolase 21)
- NUP107 (nucleoporin 107)
- NUP133 (nucleoporin 133)
- NUP153 (nucleoporin 153)
- NUP155 (nucleoporin 155)
- NUP160 (nucleoporin 160)
- NUP188 (nucleoporin 188)
- NUP205 (nucleoporin 205)
- NUP210 (nucleoporin 210)
- NUP214 (nucleoporin 214)
- NUP35 (nucleoporin 35)
- NUP37 (nucleoporin 37)
- NUP42 (nucleoporin 42)
- NUP43 (nucleoporin 43)
- NUP50 (nucleoporin 50)
- NUP54 (nucleoporin 54)
- NUP58 (nucleoporin 58)
- NUP62 (nucleoporin 62)
- NUP85 (nucleoporin 85)
- NUP88 (nucleoporin 88)
- NUP93 (nucleoporin 93)
- NUP98 (nucleoporin 98 and 96 precursor)
- NXF1 (nuclear RNA export factor 1)
- PABPN1 (poly(A) binding protein nuclear 1)
- PAPOLA (poly(A) polymerase alpha)
- PCBP1 (poly(rC) binding protein 1)
- PCBP2 (poly(rC) binding protein 2)
- PCF11 (PCF11 cleavage and polyadenylation factor subunit)
- PHF5A (PHD finger protein 5A)
- PLRG1 (pleiotropic regulator 1)
- POLR2A (RNA polymerase II subunit A)
- POLR2B (RNA polymerase II subunit B)
- POLR2C (RNA polymerase II subunit C)
- POLR2D (RNA polymerase II subunit D)
- POLR2E (RNA polymerase II, I and III subunit E)
- POLR2F (RNA polymerase II, I and III subunit F)
- POLR2G (RNA polymerase II subunit G)
- POLR2H (RNA polymerase II, I and III subunit H)
- POLR2I (RNA polymerase II subunit I)
- POLR2J (RNA polymerase II subunit J)
- POLR2K (RNA polymerase II, I and III subunit K)
- POLR2L (RNA polymerase II, I and III subunit L)
- POM121 (POM121 transmembrane nucleoporin)
- PRPF19 (pre-mRNA processing factor 19)
- PRPF4 (pre-mRNA splicing tri-snRNP complex factor PRPF4)
- PRPF6 (pre-mRNA processing factor 6)
- PRPF8 (pre-mRNA processing factor 8)
- PTBP1 (polypyrimidine tract binding protein 1)
- RAE1 (ribonucleic acid export 1)
- RANBP2 (RAN binding protein 2)
- RBM5 (RNA binding motif protein 5)
- RBM8A (RNA binding motif protein 8A)
- RBMX (RNA binding motif protein X-linked)
- RNPS1 (RNA binding protein with serine rich domain 1)
- SEH1L (SEH1 like nucleoporin)
- SF3A1 (splicing factor 3a subunit 1)
- SF3A2 (splicing factor 3a subunit 2)
- SF3A3 (splicing factor 3a subunit 3)
- SF3B1 (splicing factor 3b subunit 1)
- SF3B2 (splicing factor 3b subunit 2)
- SF3B3 (splicing factor 3b subunit 3)
- SF3B4 (splicing factor 3b subunit 4)
- SF3B5 (splicing factor 3b subunit 5)
- SF3B6 (splicing factor 3b subunit 6)
- SLBP (stem-loop histone mRNA binding protein)
- SMC1A (structural maintenance of chromosomes 1A)
- SNRNP200 (small nuclear ribonucleoprotein U5 subunit 200)
- SNRNP40 (small nuclear ribonucleoprotein U5 subunit 40)
- SNRNP70 (small nuclear ribonucleoprotein U1 subunit 70)
- SNRPA (small nuclear ribonucleoprotein polypeptide A)
- SNRPA1 (small nuclear ribonucleoprotein polypeptide A')
- SNRPB (small nuclear ribonucleoprotein polypeptides B and B1)
- SNRPB2 (small nuclear ribonucleoprotein polypeptide B2)
- SNRPD1 (small nuclear ribonucleoprotein D1 polypeptide)
- SNRPD2 (small nuclear ribonucleoprotein D2 polypeptide)
- SNRPD3 (small nuclear ribonucleoprotein D3 polypeptide)
- SNRPE (small nuclear ribonucleoprotein polypeptide E)
- SNRPF (small nuclear ribonucleoprotein polypeptide F)
- SNRPG (small nuclear ribonucleoprotein polypeptide G)
- SNU13 (small nuclear ribonucleoprotein 13)
- SRRM1 (serine and arginine repetitive matrix 1)
- SRSF1 (serine and arginine rich splicing factor 1)
- SRSF11 (serine and arginine rich splicing factor 11)
- SRSF2 (serine and arginine rich splicing factor 2)
- SRSF3 (serine and arginine rich splicing factor 3)
- SRSF4 (serine and arginine rich splicing factor 4)
- SRSF5 (serine and arginine rich splicing factor 5)
- SRSF6 (serine and arginine rich splicing factor 6)
- SRSF7 (serine and arginine rich splicing factor 7)
- SRSF9 (serine and arginine rich splicing factor 9)
- SUGP1 (SURP and G-patch domain containing 1)
- TPR (translocated promoter region, nuclear basket protein)
- TXNL4A (thioredoxin like 4A)
- U2AF1 (U2 small nuclear RNA auxiliary factor 1)
- U2AF2 (U2 small nuclear RNA auxiliary factor 2)
- UPF3B (UPF3B regulator of nonsense mediated mRNA decay)
- YBX1 (Y-box binding protein 1)

Gene set: Processing of Capped Intron-Containing Pre-mRNA
Link: http://www.reactome.org/PathwayBrowser/#/R-HSA-72203
